GO term: purine-specific mismatch base pair DNA N-glycosylase activity
Species: Danio rerio
Database: Gene Ontology annotations
Description: Catalysis of the removal of purines present in mismatches, especially opposite oxidized purines, by cleaving the N-C1' glycosidic bond between the target damaged DNA base and the deoxyribose sugar. The reaction releases a free base and leaves an apurinic (AP) site.
Identifier: GO:0000701
Parent terms: is a mismatch base pair DNA N-glycosylase activity
Aspect: molecular function
Evidence codes: IEA electronic annotation

Genes annotated directly (1):
- mutyh (mutY DNA glycosylase): enables, IEA
